# Pulmonary alveolar microlithiasis

Organism: Homo sapiens
Source: Orphanet rare diseases and associated genes

A rare genetic respiratory disease characterized by widespread intra-alveolar accumulation of minute calcium phosphate microliths, leading to pulmonary fibrosis, pulmonary hypertension, and chronic respiratory failure. Age of onset is highly variable, and most patients are asymptomatic for years or decades, before signs and symptoms like dyspnea on exertion, dry cough, chest pain, hemoptysis, or finger clubbing develop. The disease takes a long-term progressive course. Routine chest radiographs typically show a fine, ''sandstorm-like'' micronodular pattern that is more pronounced in the bases than in the apices.

Associated genes (1):
- SLC34A2 (solute carrier family 34 member 2): disease-causing germline mutation(s) (loss of function), PMID:20046000 PMID:23164546

Identifier: ORPHA:60025
Parent terms: is a Rare genetic respiratory disease; is a Rare respiratory disease
